# PMC3855612 F4

Organism: Homo sapiens
Source: Enrichr library PFOCR Pathways 2023
Set type: genes read from a pathway figure of a published paper
Resource: https://pfocr.wikipathways.org/

Genes (9):
DEPTOR, IRS1, MTOR, PDK1, PTEN, RHEB, RICTOR, TSC1, TSC2

Study: PMC3855612
